Haloarcula marismortui ATCC 43049: curated Gene Ontology annotations
Source: UniProt-GOA
Evidence codes: EXP inferred from experiment; IDA direct assay; ISS sequence or structural similarity

L-malate dehydrogenase (NAD+) activity (molecular function, GO:0030060)
- mdh (Malate dehydrogenase): enables, EXP PMID:8476859

alcohol dehydrogenase (NADP+) activity (molecular function, GO:0008106)
- adh12 (Alcohol dehydrogenase): enables, IDA PMID:22015539

glycerol kinase activity (molecular function, GO:0004370)
- glpK (Glycerol kinase): enables, ISS

malyl-CoA lyase activity (molecular function, GO:0050083)
- citE1 (L-malyl-CoA/beta-methylmalyl-CoA lyase): enables, IDA PMID:21252347

metal ion binding (molecular function, GO:0046872)
- citE1: enables, IDA PMID:21252347

glycerol metabolic process (biological process, GO:0006071)
- glpK: involved in, ISS

cytoplasm (cellular component, GO:0005737)
- mdh: located in, EXP PMID:8476859

plasma membrane (cellular component, GO:0005886)
- csg1 (Cell surface glycoprotein): located in, ISS

proteasome core complex, alpha-subunit complex (cellular component, GO:0019773)
- psmA2 (Proteasome subunit alpha 2): part of, ISS
- psmA1 (Proteasome subunit alpha 1): part of, ISS
